negative regulation of T-helper 17 cell lineage commitment (GO:2000329)
Mus musculus, miEAA, GO Annotations indirect mature

microRNAs (23):
- mmu-miR-501-5p
- mmu-miR-297b-3p
- mmu-miR-467f
- mmu-miR-467g
- mmu-miR-466b-3p
- mmu-miR-362-3p
- mmu-miR-1b-5p
- mmu-miR-466e-3p
- mmu-miR-466i-3p
- mmu-miR-466n-3p
- mmu-miR-29b-3p
- mmu-miR-329-3p
- mmu-miR-466o-3p
- mmu-miR-466d-3p
- mmu-miR-466c-3p
- mmu-miR-669f-3p
- mmu-miR-466a-3p
- mmu-miR-466p-3p
- mmu-miR-466m-3p
- mmu-miR-29a-3p
- mmu-miR-362-5p
- mmu-miR-669m-3p
- mmu-miR-466f-3p
